GO term: DNA topoisomerase activity
Species: Bos taurus
Database: Gene Ontology annotations
Description: Catalysis of the transient cleavage and passage of individual DNA strands or double helices through one another, resulting a topological transformation in double-stranded DNA.
Identifier: GO:0003916
Parent terms: is a nucleic acid conformation isomerase activity; is a catalytic activity, acting on DNA
Child terms with annotated genes: DNA topoisomerase type I (single strand cut, ATP-independent) activity (3); DNA topoisomerase type II (double strand cut, ATP-hydrolyzing) activity (3)
Aspect: molecular function
Evidence codes: IEA electronic annotation

Genes annotated directly (2):
- TOP3A (DNA topoisomerase III alpha): enables, IEA
- TOP3B (DNA topoisomerase III beta): enables, IEA

Further genes annotated to more specific terms (4):
TOP2B, SPO11, TOP2A, TOP1
